# MEF2D (myocyte enhancer factor 2D)

Organism: Homo sapiens
Source: ChEA3 tissue library, pancreas
Content: genes co-expressed with the factor in samples of this tissue

Co-expressed genes (300):
ZER1, RAB11FIP5, GLIS2, PHC2, MAPKAPK2, GTPBP1, ARL8A, UBXN6, FBXW4, ZMIZ1, CRTC2, TESK1, ZBTB4, CRTC3, PLEKHM2, DUSP8, MTSS2, IRF2BP1, RAPGEF1, CHMP4B, GIT1, PHF1, JUND, SETD1A, ZNF687,
IRS2, GSK3A, MARK4, PLEKHM1, PLPPR2, EEIG1, PCIF1, CIC, ZNF777, TBC1D9B, TFEB, GPRIN1, THRA, FOXJ2, FBRS, ZFAND3, CIZ1, R3HDM4, ZNF592, BAHD1, VPS37C, RUSC2, TADA2B, STK40, ZNF358,
SP2, PKN1, SH3GL1, POM121, PI4KB, NFIC, TICAM1, FOXP4, DAGLA, ZSWIM9, EFCC1, STRN4, CAMK2N2, KCNH2, RIPOR1, PHF2, TEF, CAMTA2, UNC5B, CLPTM1, TBX2, AHDC1, PIM3, DLGAP4, ADD1,
PARP6, ZNF853, MRGPRE, ZBTB47, TPPP, CRY2, ZCCHC14, PPL, FUT5, ZNF213, PPP6R1, KLC2, FBXL14, KLF13, SYVN1, BAZ2A, CMIP, CORO7, MEF2A, VPS26B, RP3-403A15.5, HDAC5, RNF220, SUN2, PER1,
TMEM184B, GPR4, CDC42EP4, AXIN1, TSHZ1, SPHK1, AP3D1, NR1D1, CSNK1D, SEZ6L2, PTPN23, SAFB, CLEC14A, CD93, DNAJB2, KLF11, RAI1, ELL, LINGO4, EPAS1, NUMBL, WHRN, SETD1B, ATN1, MNT,
RNF19B, TGFBRAP1, BRD1, MECP2, FBXO41, ARF1, FAM117A, MIDN, SYNGAP1, BCL9, GMEB2, XAB2, ARHGAP1, MLXIP, WFS1, GAB2, GATAD2A, DNAJC5, ENG, RP11-603B24.2, IP6K1, VPS39, VASN, MAPK8IP1, SF3B2,
LRIG1, TIE1, ARHGEF37, MARK2, PLVAP, IQSEC1, SOD3, FURIN, MED26, CSNK1E, SLC25A28, OAF, CHPF2, FGFR1, USP20, NYAP1, H1-10, MT-ATP8, PSD, GNL1, POM121C, ATXN1L, KDM5C, SLC6A6, ATG9A,
SNX9, WDR37, FBXL16, OSGIN1, ZBTB7B, AC005943.2, RORC, BCL6, PAK6, TOM1, DGCR2, SOX18, ADGRG1, CUEDC1, HLF, PRKACA, ZNF628, FBXO31, C11orf96, LMO2, TFE3, ANXA11, SKI, PRRX1, ZDHHC1,
NKX6-1, ZNF598, RAPH1, RALGDS, TMEM127, MGRN1, ABL1, ZXDC, RPRD2, PER3, ZNF496, ZNF865, TLE5, SGSH, MIDEAS, COG1, ZNF503, RP11-872D17.8, BCL2L11, NSMF, REPIN1, DVL3, UBE2Q1, LRRC3C, TRIM8,
VGF, DNAJA4, ZNF275, KLHL21, BCAR1, CENPB, WASF2, SRF, NKX2-3, MADD, GNA11, NXF1, DUSP8P5, NCOR2, KATNIP, CBX7, VWF, KIFC3, TRAK1, NAA60, ATF4, MAU2, WDR45B, SLC23A2, KLF16,
CD81, NR1D2, NAT16, BCR, ZNF316, SYNPO, SSH1, PLEKHH3, MYO1D, IDS, TOM1L2, FOXJ3, ABHD8, USP2, CCDC97, PPARD, RELA, TLNRD1, AC018696.1, RFX1, NFE2L1, CDC42BPB, NOP53, PODN, MAP7D1,
DAP, SF3A1, RUNX1, BRPF1, PACS1, BET1L, GTF2F1, WBP11, VWA7, PIP5K1C, CTDSP2, ARHGEF7, RSAD1, GNB2, AGAP1, AGAP3, C2CD2L, MAP3K3, CNPPD1, LRP10, PRR12, WBP2, ARHGDIA, TBC1D25, SCARF2
